# cfa-miR-8845

Organism: Canis lupus familiaris
Source: miRDB v6.0
Method: targets predicted by MirTarget, scored from 50 to 100; a score above 80 is most likely real

Predicted targets, score 80 to 90 (34):
APLF, ASB7, CAPRIN1, CDK14, CPEB1, DAAM1, DUOXA1, DYNC1I2, ESRRG, FBXO21, FBXO47, FLOT1, FPGS, FRAS1, HAUS5, HNRNPLL, KIF26B, LOC102156452, LOC610310, LUC7L3, MATR3, NFIA, NUFIP2, PRIM1, PTCRA,
RALGAPB, RNF169, SLC22A3, SLC25A13, SMAD1, SPTSSB, STT3A, THG1L, UBE2S

Predicted targets, score 90 to 100 (13):
ADGRL2, C19H4orf33, DZIP3, LINGO2, NEMF, RARB, SLC9A6, SORBS1, SPCS3, TEX51, VXN, ZNF275, ZNF521

Transcript models since retired from RefSeq, score 80 or more (116):
XM_003434130, XM_005616704, XM_005617587, XM_005618387, XM_005618389, XM_005623286, XM_005626403, XM_005626404, XM_005626405, XM_005626406, XM_005626407, XM_005626700, XM_005628493, XM_005628495, XM_005628809, XM_005630214, XM_005631991, XM_005635049, XM_005635051, XM_005635052, XM_005635053, XM_005635054, XM_005635055, XM_005639739, XM_005639740,
XM_005639741, XM_005639743, XM_005639745, XM_014106479, XM_014106480, XM_014108793, XM_014108796, XM_014108798, XM_014108800, XM_014108801, XM_014108802, XM_014108803, XM_014108804, XM_014108805, XM_014108806, XM_014109670, XM_014109671, XM_014110540, XM_014110813, XM_014110817, XM_014110821, XM_014111181, XM_014111182, XM_014111183, XM_014111184,
XM_014111185, XM_014111186, XM_014111187, XM_014111188, XM_014111189, XM_014111190, XM_014111191, XM_014111192, XM_014111193, XM_014111194, XM_014112455, XM_014112459, XM_014113047, XM_014113048, XM_014113221, XM_014113731, XM_014113732, XM_014113733, XM_014113734, XM_014113735, XM_014113736, XM_014114393, XM_014114394, XM_014114395, XM_014114396,
XM_014114397, XM_014114398, XM_014114399, XM_014114400, XM_014114401, XM_014114402, XM_014114403, XM_014114405, XM_014114406, XM_014114407, XM_014114415, XM_014114416, XM_014115493, XM_014116657, XM_014117037, XM_014117038, XM_014117660, XM_014117799, XM_014117800, XM_014117801, XM_014117802, XM_014117803, XM_014117804, XM_014117805, XM_014117806,
XM_014118946, XM_014119613, XM_014119614, XM_014120694, XM_014120695, XM_014121187, XM_014121468, XM_014121469, XM_014121521, XM_533279, XM_534289, XM_538439, XM_545212, XM_546859, XM_847511, XM_862253
